Organism: Saccharomyces cerevisiae S288C
Source: Gene Ontology annotations
Aspect: biological process
Evidence codes: IGI genetic interaction; IMP mutant phenotype; IPI physical interaction

Genes annotated directly (4):
- FKH1 (forkhead family transcription factor FKH1): involved in, IMP PMID:22265405
- FKH2 (forkhead family transcription factor FKH2): involved in, IMP PMID:22265405
- RFM1 (Rfm1p): involved in, IGI with ORC2 PMID:18990212
- SUM1 (Sum1p): involved in, IGI with ORC2 PMID:16077008; IGI with CDC7 PMID:16077008; IGI with CDC6 PMID:16077008; IGI with CDC45 PMID:16077008; 3 more

Further genes annotated to more specific terms (1):
- DBF4 (protein serine/threonine kinase activating protein DBF4)

GO term: positive regulation of DNA-templated DNA replication initiation
Any process that activates or increases the frequency, rate or extent of initiation of DNA-dependent DNA replication.
Identifier: GO:0032298
Synonyms: positive regulation of DNA-dependent DNA replication initiation; up regulation of DNA replication initiation; up-regulation of DNA replication initiation; upregulation of DNA replication initiation
Parent terms: is a regulation of DNA-templated DNA replication initiation; is a positive regulation of DNA-templated DNA replication
Regulates: positively regulates DNA replication initiation
Child terms with annotated genes: positive regulation of DNA replication initiation (3)
